Disease: immunodeficiency 125
Species: Rattus norvegicus
Database: Rat Genome Database disease ontology annotations
Description: A B cell deficiency that is characterized by recurrent diarrhea and failure to thrive beginning in infancy followed by recurrent bacterial, viral, and fungal infections and that has material basis in homozygous mutation in the FLT3LG gene on chromosome 19q13.
Identifier: DOID:0061091
Synonyms: IMD125
Parent terms: is a autosomal recessive disease; is a B cell deficiency
Evidence codes: ISO sequence orthology

Genes annotated directly (1):
- Flt3lg (Fms related receptor tyrosine kinase 3 ligand): ISO from ClinVar; ISO from OMIM
